Organism: Mus musculus
Source: miEAA, miRPathDB GO Biological process mature

microRNAs (1):
mmu-miR-1a-3p

microRNA set: regulation of extrinsic apoptotic signaling pathway via death domain receptors
